Organism: Homo sapiens
Source: Comparative Toxicogenomics Database

Marker or mechanism genes (11):
- ACE2 (angiotensin converting enzyme 2): PMID 14647384, 16007097, 19453650, 19625462, 22496216
- CCL2 (C-C motif chemokine ligand 2): PMID 20484496
- CTSL (cathepsin L): PMID 16081529, 23678171, 27733646
- DPP4 (dipeptidyl peptidase 4): PMID 30626688
- MAPK1 (mitogen-activated protein kinase 1): PMID 20484496
- MAPK3 (mitogen-activated protein kinase 3): PMID 20484496
- PI4KB (phosphatidylinositol 4-kinase beta): PMID 22253445
- RAS: PMID 20484496
- TMPRSS11D (transmembrane serine protease 11D): PMID 24227843
- TMPRSS2 (transmembrane serine protease 2): PMID 24027332, 24227843, 27550352, 27733646, 28778717
- ZHX2 (zinc fingers and homeoboxes 2): PMID 20484496

Therapeutic target genes (1):
- IFNB1 (interferon beta 1): PMID 24323636

Disease: Coronavirus Infections
Identifier: MESH:D018352
